Phenotype: single kidney
Species: Mus musculus
Database: Mouse Genome Informatics, Mammalian Phenotype annotations of single-gene genotypes
Description: presence of only one of the paired organs responsible for urine secretion
Identifier: MP:0003604
Synonyms: unilateral kidney agenesis; unilateral renal agenesis
Parent terms: is a abnormal kidney morphology

Genes whose perturbation gives this phenotype (61):
- Dcaf15 (DDB1 and CUL4 associated factor 15): Dcaf15<tm1a(EUCOMM)Hmgu>/Dcaf15<tm1a(EUCOMM)Hmgu>
- Edc3 (enhancer of mRNA decapping 3): Edc3<em1(IMPC)Tcp>/Edc3<em1(IMPC)Tcp>
- Maz (MYC-associated zinc finger protein (purine-binding transcription factor)): Maz<em#Mhll>/Maz<em#Mhll> PMID:29432158
- Timp2 (tissue inhibitor of metalloproteinase 2): Timp2<em1(IMPC)Hmgu>/Timp2<em1(IMPC)Hmgu>
- Gdf11 (growth differentiation factor 11): Gdf11<tm1Sjl>/Gdf11<tm1Sjl> PMID:12729564; Gdf11<tm1Sjl>/Gdf11<+> PMID:12729564
- Itga8 (integrin alpha 8): Itga8<tm1Lfr>/Itga8<tm1Lfr> PMID:9054500
- Fmn1 (formin 1): Fmn1<ld-3J>/Fmn1<ld-3J>; Fmn1<tm1Led>/Fmn1<tm1Led> PMID:9848078; Fmn1<tm2Led>/Fmn1<tm2Led> PMID:9848078; 5 more
- Btbd1 (BTB domain containing 1): Btbd1<tm1a(KOMP)Wtsi>/Btbd1<tm1a(KOMP)Wtsi>
- Npnt (nephronectin): Npnt<tm1.1Lfr>/Npnt<+> PMID:17537792
- Zc3h8 (zinc finger CCCH type containing 8): Zc3h8<em1(IMPC)Ccpcz>/Zc3h8<+>
- Vstm2a (V-set and transmembrane domain containing 2A): Vstm2a<em1(IMPC)Mbp>/Vstm2a<em1(IMPC)Mbp>
- Tyr (tyrosinase): Tyr<c-47H>/Tyr<c-47H>
- Sall4 (spalt like transcription factor 4): Sall4<tm1Brd>/Sall4<+> PMID:17216607
- Krd (kidney and retinal defects): Krd/Krd<+> PMID:7835879
- Gli3 (GLI-Kruppel family member GLI3): Gli3<tm1Urt>/Gli3<tm1Urt> PMID:11978771
- Krt33b (keratin 33B): Krt33b<em1(IMPC)Ccpcz>/Krt33b<em1(IMPC)Ccpcz>
- Sall1 (spalt like transcription factor 1): Sall1<tm1Ryn>/Sall1<tm1Ryn> PMID:11688560; Sall1<tm2Ryn>/Sall1<tm2Ryn> PMID:11688560
- Ptpn14 (protein tyrosine phosphatase, non-receptor type 14): Ptpn14<tm1.1(KOMP)Vlcg>/Ptpn14<tm1.1(KOMP)Vlcg>
- Fras1 (Fraser extracellular matrix complex subunit 1): Fras1<bl>/Fras1<bl> PMID:12766769; Fras1<rdf>/Fras1<rdf> PMID:26813283
- Notum (notum palmitoleoyl-protein carboxylesterase): Notum<Gt(OST172035)Lex>/Notum<Gt(OST172035)Lex> PMID:26926082
- Dact1 (dishevelled-binding antagonist of beta-catenin 1): Dact1<tm1Yegc>/Dact1<tm1Yegc> PMID:20145239
- Lamc1 (laminin, gamma 1): Lamc1<tm1Umr>/Lamc1<tm1Umr> PMID:12015298
- Eya1 (EYA transcriptional coactivator and phosphatase 1): Eya1<bor>/Eya1<bor> PMID:10072433; Eya1<tm1Rilm>/Eya1<+> PMID:10471511
- Ncf1 (neutrophil cytosolic factor 1): Ncf1<em1(IMPC)Mbp>/Ncf1<em1(IMPC)Mbp>
- Babam1 (BRISC and BRCA1 A complex member 1): Babam1<em1(IMPC)Ccpcz>/Babam1<em1(IMPC)Ccpcz>
- Ret (ret proto-oncogene): Ret<tm9(RET)Jmi>/Ret<tm9(RET)Jmi> PMID:16452504; Ret<tm1Cos>/Ret<+> PMID:17047028
- Bmp4 (bone morphogenetic protein 4): Bmp4<tm1Blh>/Bmp4<+> PMID:9268572
- Clnk (cytokine-dependent hematopoietic cell linker): Clnk<em1(IMPC)Ccpcz>/Clnk<em1(IMPC)Ccpcz>
- Spink13 (serine peptidase inhibitor, Kazal type 13): Spink13<em1(IMPC)Ccpcz>/Spink13<em1(IMPC)Ccpcz>
- Grip1 (glutamate receptor interacting protein 1): Grip1<eb>/Grip1<eb> PMID:10974668
- Ism1 (isthmin 1, angiogenesis inhibitor): Ism1<em1(IMPC)Ccpcz>/Ism1<em1(IMPC)Ccpcz>
- Lrp4 (low density lipoprotein receptor-related protein 4): Lrp4<mitt>/Lrp4<mitt> PMID:17119023; Lrp4<mte>/Lrp4<mte> PMID:17119023; Lrp4<tm2Her>/Lrp4<tm2Her> PMID:20454682
- Bag6 (BCL2-associated athanogene 6): Bag6<tm1Pmc>/Bag6<tm1Pmc> PMID:16287848
- Gdnf (glial cell line derived neurotrophic factor): Gdnf<tm1Bbd>/Gdnf<+> PMID:8657306; Gdnf<tm2Bbd>/Gdnf<+> PMID:8657306; Gdnf<tm1Lmgd>/Gdnf<+> PMID:8657307; 4 more
- Son (Son DNA binding protein): Son<em1.1Bcgen>/Son<+> PMID:38290089
- Dlg1 (discs large MAGUK scaffold protein 1): Dlg1<tm1Jhm>/Dlg1<tm1Jhm> PMID:17172448
- Pnkp (polynucleotide kinase 3'- phosphatase): Pnkp<em1(IMPC)Mbp>/Pnkp<+>
- Amer1 (APC membrane recruitment 1): Amer1<tm1.2Nbar>/Y PMID:21571217
- Frem2 (Fras1 related extracellular matrix protein 2): Frem2<em2Hali>/Frem2<em2Hali> PMID:30802441; Frem2<em1Hali>/Frem2<em2Hali> PMID:30802441
- Rfk (riboflavin kinase): Rfk<em1(IMPC)Mbp>/Rfk<+>
- Rnf223 (ring finger protein 223): Rnf223<em1(IMPC)Ccpcz>/Rnf223<em1(IMPC)Ccpcz>
- Garin1b (golgi associated RAB2 interactor 1B): Garin1b<em1(IMPC)Ccpcz>/Garin1b<em1(IMPC)Ccpcz>
- kavh: kavh/kavh PMID:25834070
- Hoxc10 (homeobox C10): Hoxc10<tm1Emca>/Hoxc10<tm1Emca> PMID:19623272
- Arhgap35 (Rho GTPase activating protein 35): Arhgap35<m1Bchd>/Arhgap35<m1Bchd> PMID:26859289; Arhgap35<tm1Jset>/Arhgap35<tm1Jset> PMID:26859289; Arhgap35<m1Bchd>/Arhgap35<tm1Jset> PMID:26859289
- Ilk (integrin linked kinase): Ilk<tm8.1Ref>/Ilk<tm8.1Ref> PMID:19829382; Ilk<tm9.1Ref>/Ilk<tm9.1Ref> PMID:19829382
- Rspo2 (R-spondin 2): Rspo2<ftls>/Rspo2<ftls> PMID:12782276; Rspo2<ftls>/Rspo2<+> PMID:12782276
- Gen1 (GEN1, Holliday junction 5' flap endonuclease): Gen1<Tn(pb-Act-RFP)1.1Zhu>/Gen1<Tn(pb-Act-RFP)1.1Zhu> PMID:29483821
- Pax2 (paired box 2): Pax2<1Neu>/Pax2<+> PMID:8943028; Pax2<1Neu>/Pax2<+> PMID:10587573
- Kif26b (kinesin family member 26B): Kif26b<tm1.1Ryn>/Kif26b<tm1.1Ryn> PMID:20439720
- Acvr2b (activin receptor IIB): Acvr2b<tm1Enl>/Acvr2b<tm1Enl> PMID:9242489
- srn (siren): srn/srn
- Tbx6 (T-box 6): Tbx6<rv>/Tbx6<rv> PMID:4073528
- Pbx1 (pre B cell leukemia homeobox 1): Pbx1<tm1Mlc>/Pbx1<tm1Mlc> PMID:12591246
- Frem1 (Fras1 related extracellular matrix protein 1): Frem1<crf11>/Frem1<crf11> PMID:23536828; Frem1<bat>/Frem1<bat> PMID:15345741; Frem1<eyes2>/Frem1<eyes2> PMID:23221805
- Rere (arginine glutamic acid dipeptide (RE) repeats): Rere<eyes3>/Rere<om> PMID:23451234
- Fbxw15 (F-box and WD-40 domain protein 15): Fbxw15<em1(IMPC)Ccpcz>/Fbxw15<em1(IMPC)Ccpcz>
- Grem1 (gremlin 1, DAN family BMP antagonist): Grem1<tm1Azun>/Grem1<tm1Azun> PMID:17522159; Grem1<ld>/Grem1<ld> PMID:7517224; Grem1<ld-J>/Grem1<ld-J> PMID:7517224
- Pds5a (PDS5 cohesin associated factor A): Pds5a<Gt(RRM243)Byg>/Pds5a<Gt(RRM243)Byg> PMID:19412548
- Lin7c (lin-7 homolog C, crumbs cell polarity complex component): Lin7c<tm1Dsb>/Lin7c<tm1Dsb> PMID:17923534
- Ctnnbip1 (catenin beta interacting protein 1): Ctnnbip1<tm1Taki>/Ctnnbip1<tm1Taki> PMID:17803964
